Organism: Homo sapiens
Source: ChEA3 tissue library, colon
Content: genes co-expressed with the factor in samples of this tissue

Co-expressed genes (300):
PAGE2, DMRTB1, CT45A6, CT45A1, CT45A3, RP11-382F24.1, U82695.5, CT45A10, H2AB3, SLC25A3P1, MAGEA8, PNMA5, CT45A5, PAGE5, MAGEB16, VCX3A, TUBA3E, SIAH1P1, RP11-402P6.12, GAGE12J, DAZL, CTAG1B, FMR1NB, VCX2, SSX2,
VCX, CTAG1A, TRIM53CP, RFPL4B, EZHIP, TRIM43B, DPPA5, TEX13D, PAGE2B, CT45A9, TFDP3, KRT31, TSPYL6, GAGE2E, GAGE13, H3-4, C6orf15, GCNA, SSU72L4, RP11-402P6.15, SSU72L2, MAGEA1, VCX3B, BHLHA9, PRAMEF34P,
PNLDC1, CT47A11, FKBP6, RP11-510M2.4, CALML5, GAGE12F, GAGE12G, TRIM43, RAPSN, FTHL17, H2BC1, CT47A7, KRT81, IFNL4, CLEC2L, RNF113B, RP11-432M8.13, TEX13C, HOMER2P2, CXorf49, CXorf49B, RBMXL3, PRSS45P, MKRN4P, SSX4,
SSX4B, RP11-402P6.9, KLK5, MPC1L, ENTREP2, TATDN2P1, PPY2P, MEIOB, NEFH, DPEP3, PRAMEF13, TRIM43CP, SSU72L5, FRMD8, COX8C, FGF4, HOMER2P1, TUBA3C, SPTBN2, MBD3L3, MBD3L2, GCK, LUZP4, PRAMEF12, XAGE1B,
SSX1, RP11-402P6.13, KLK7, RP11-31H15.2, SSX3, RP11-218E15.1, C15orf62, SSU72L1, PPP4R3C, TDRD12, AXIN2, CT47A10, CT47A2, CT47A3, CT47A4, CT47A5, CT47A8, CT47A9, TDRD9, KRT85, NR5A1, VARS2, H2AC1, GRHL3, SSX9P,
TSPEAR, SAGE1, PLK2, PRR35, PRAMEF8, CRISPLD2, TUBA3D, KIF26A, FAM169A, OXR1, RP11-726G23.10, RP1-321E8.5, RPTN, ELF5, CR392000.1, SNAI1P1, MIR1915HG, BRF1, PDIA4, LRP8, RP11-432M8.9, FZD7, TYSND1, TGIF2LX, RIMBP3C,
FDXR, MAGEB6, CCDC187, FAM8A2P, MSX2, H1-1, PTPRU, XPC, TDRD1, TNS3, CT45A8, PRR23B, H1-6, ZNRF3, ELK2BP, BMP4, LRRC45, PDGFA, DUSP9, KCNB2, RP13-177J6.3, AD000091.3, RFNG, NOTUM, CCNB3,
WIPI2, EGFR, RHOXF2, SLC4A3, XAGE1A, SLC25A31, THEM5, KRT16, ENC1, TANC1, SLC9A3P2, CPOX, PTX4, RP11-432M8.17, CETN1, DCAF4L1, BTBD6, ERAS, FOXK1, TBCD, MINDY2, SOX8, KRT86, CD109, BAMBI,
EEF2, S100A2, AGAP3, ALKBH5, SMAD7, NKX2-5, AC009502.1, PRSS50, KHSRPP1, IER3, C1QL1, SYCE1, AC015922.5, MTA2, CTB-25J19.1, DUX4L27, BEGAIN, LRRC14B, ANXA1, DDIT4L, CALCB, E2F6P3, EPOP, C1QL4, NAA11,
MTA1, RP11-342M1.7, GTF2I, MAP6D1, CGB5, DDX4, EPHA1, PLXNA1, OSBPL3, PTK7, IMPDH2, HSP90AA6P, GAGE1, JAG2, EDAR, UXS1, PRKX, UBE3C, STRA8, TKTL1, ABCA3, LRP3, CT47B1, NUP50, CCT6A,
DGCR5, TXLNA, ABCA2, TRAF3, TRIM50, STOX1, CTAG2, GPER1, TMIE, RPS24, ZNF783, RPS19, CASTOR2, KAT2A, EN1, RGS9BP, ZNF74, RTN4R, KIF7, AIF1L, MBD3L5, TRIP6, ADCK2, ADGRB2, OR9G9,
DCAF8L1, PACS2, LY6G6C, EHMT2, RP13-77O11.8, SSX15P, PGAM5, RP11-815J4.7, HEXIM2, SMARCD3, ABCF2, CNP, IFNL4P1, GNAT3, KCNJ11, EEF1G, SSX2B, AGO1, ASPG, SUN1, RP11-598D12.4, ID2, CAMSAP1, SAPCD2, S100A5

Transcription factor: RHOXF1 (Rhox homeobox family member 1)
